Organism: Homo sapiens
Source: Probes & Drugs

Targets (10):
- KIT (KIT proto-oncogene, receptor tyrosine kinase): inhibitor, modulator; biochemical pActivity 7.0; drug target
- MAP3K20 (mitogen-activated protein kinase kinase kinase 20): biochemical pActivity 5.11
- FLT1 (fms related receptor tyrosine kinase 1): inhibitor; biochemical pActivity 8.1
- CYP3A4 (cytochrome P450 family 3 subfamily A member 4): biochemical pActivity 4.62
- CSF1R (colony stimulating factor 1 receptor): inhibitor; biochemical pActivity 7.82
- LCK (LCK proto-oncogene, Src family tyrosine kinase): biochemical pActivity 7.74
- RAF1 (Raf-1 proto-oncogene, serine/threonine kinase): inhibitor; biochemical pActivity 7.39
- KDR (kinase insert domain receptor): inhibitor, modulator; biochemical pActivity 8.05
- RIPK3 (receptor interacting serine/threonine kinase 3): biochemical pActivity 5.77
- RET (ret proto-oncogene): biochemical pActivity 6.41

Compound: OSI-930
